Organism: Homo sapiens
Source: Enrichr library Jensen DISEASES
Set type: genes associated with a disease
Resource: http://diseases.jensenlab.org/

Genes (15):
ADAMTS18, NIPBL, ZW10, SMC3, ABT1, MEG3, ESCO1, ESCO2, NDE1, DDX11, RBM8A, CDCA5, ZNF143, ZWINT, RAD21

Gene set: Roberts syndrome
